interrenal gland
Danio rerio, FishEnrichr library Anatomy GeneRIF Predicted zscore

Set type: genes predicted for the term from their co-expression with genes already linked to it

Genes (42):
- aldh1a2 (aldehyde dehydrogenase 1 family, member A2)
- amh (anti-Mullerian hormone)
- anln (anillin, actin binding protein)
- ar (androgen receptor)
- buc (bucky ball)
- cc2d2a (coiled-coil and C2 domain containing 2A)
- cdkl1 (cyclin dependent kinase like 1 (CDC2 related kinase))
- cetn4 (centrin 4)
- cldnb (claudin b)
- cxcl12a (C-X-C motif chemokine ligand 12a)
- cyp11a1.1 (cytochrome P450 family 11 subfamily A member 1, tandem duplicate 1)
- cyp11a1.2 (cytochrome P450 family 11 subfamily A member 1, tandem duplicate 2)
- cyp21a2 (cytochrome P450 family 21 subfamily A member 2)
- dnmt1 (DNA methyltransferase 1)
- epcam (epithelial cell adhesion molecule)
- fdx1b (ferredoxin 1b)
- foxc1b (forkhead box C1b)
- foxi2 (forkhead box I2)
- foxj1a (forkhead box J1a)
- gsdf (gonadal somatic cell derived factor)
- hmgcs1 (3-hydroxy-3-methylglutaryl-CoA synthase 1 (soluble))
- hmmr (hyaluronan mediated motility receptor)
- hnf1ba (HNF1 homeobox Ba)
- ift172 (intraflagellar transport 172)
- ift57 (intraflagellar transport 57 homolog (Chlamydomonas))
- kif11 (kinesin family member 11)
- lnx2b (ligand of numb-protein X 2b)
- mid1ip1l (MID1 interacting protein 1, like)
- myh9a (myosin, heavy chain 9a, non-muscle)
- ndnl2 (necdin-like 2)
- prdm5 (PR domain containing 5)
- rnf213a (ring finger protein 213a)
- slc26a2 (solute carrier family 26 member 2)
- slc26a6l1 (solute carrier family 26 member 6, like 1)
- slc2a10 (solute carrier family 2 member 10)
- smtnl2 (smoothelin like 2)
- spra (sepiapterin reductase a)
- stat3 (signal transducer and activator of transcription 3 (acute-phase response factor))
- tgfb1a (transforming growth factor, beta 1a)
- tp63 (tumor protein p63)
- urb2 (URB2 ribosome biogenesis homolog)
- vegfaa (vascular endothelial growth factor Aa)
